Organism: Drosophila melanogaster
Source: FlyEnrichr library GO Biological Process GeneRIF
Set type: genes linked to the term through PubMed papers that mention both

Genes (21):
- strat (stratum)
- HDAC1 (Histone deacetylase 1)
- AGO3 (Argonaute 3)
- Rab5 (Rab5)
- Iswi (Imitation SWI)
- scrib (scribble)
- Fhos (Formin homology 2 domain containing)
- dpp (decapentaplegic)
- spdo (sanpodo)
- tkv (thickveins)
- aub (aubergine)
- park (parkin)
- sau (sauron)
- 192347
- ari-1 (ariadne 1)
- Rab1 (Rab1)
- wge (winged eye)
- N (Notch)
- Cbp80 (cap binding protein 80)
- Rab8 (Rab8)
- piwi (P-element induced wimpy testis)

Gene list: protein localization to organelle (GO:0033365)
